# positive regulation of B cell tolerance induction (GO:0002663)

Organism: Homo sapiens
Source: miEAA, GO Annotations indirect mature

microRNAs (109):
- hsa-miR-216a-5p
- hsa-miR-1200
- hsa-miR-196a-5p
- hsa-miR-6893-5p
- hsa-let-7f-2-3p
- hsa-miR-23b-5p
- hsa-miR-6856-5p
- hsa-miR-6758-3p
- hsa-miR-92a-3p
- hsa-miR-17-5p
- hsa-miR-454-3p
- hsa-miR-34b-5p
- hsa-miR-9-5p
- hsa-miR-6832-5p
- hsa-miR-196b-5p
- hsa-miR-204-5p
- hsa-miR-302d-3p
- hsa-miR-7159-5p
- hsa-miR-18a-5p
- hsa-miR-21-5p
- hsa-miR-519d-3p
- hsa-miR-142-5p
- hsa-miR-7162-3p
- hsa-miR-20b-5p
- hsa-miR-6758-5p
- hsa-miR-519c-3p
- hsa-miR-1910-3p
- hsa-miR-505-3p
- hsa-miR-1185-2-3p
- hsa-miR-449a
- hsa-miR-1253
- hsa-miR-6777-3p
- hsa-miR-548c-3p
- hsa-miR-655-3p
- hsa-miR-1827
- hsa-miR-610
- hsa-miR-6867-5p
- hsa-miR-574-5p
- hsa-miR-548ah-5p
- hsa-miR-3609
- hsa-miR-3666
- hsa-miR-5590-3p
- hsa-miR-34a-5p
- hsa-miR-595
- hsa-miR-301a-3p
- hsa-miR-6818-5p
- hsa-miR-520a-3p
- hsa-miR-4796-3p
- hsa-miR-6770-5p
- hsa-miR-19b-3p
- hsa-miR-6511a-5p
- hsa-miR-449b-5p
- hsa-miR-106a-5p
- hsa-miR-4295
- hsa-miR-19a-3p
- hsa-miR-106b-5p
- hsa-miR-33a-3p
- hsa-miR-544b
- hsa-miR-630
- hsa-miR-370-3p
- hsa-miR-130b-3p
- hsa-miR-4732-5p
- hsa-miR-570-3p
- hsa-miR-7161-5p
- hsa-miR-1185-1-3p
- hsa-miR-373-3p
- hsa-miR-130a-3p
- hsa-miR-372-3p
- hsa-miR-101-3p
- hsa-miR-526b-3p
- hsa-miR-6806-5p
- hsa-miR-145-5p
- hsa-miR-211-5p
- hsa-miR-34c-5p
- hsa-miR-519b-3p
- hsa-miR-548u
- hsa-miR-515-5p
- hsa-miR-449c-5p
- hsa-miR-519e-5p
- hsa-miR-3065-5p
- hsa-miR-2682-5p
- hsa-miR-1276
- hsa-miR-7849-3p
- hsa-miR-582-5p
- hsa-miR-3200-5p
- hsa-miR-3978
- hsa-miR-93-5p
- hsa-miR-590-5p
- hsa-miR-551b-5p
- hsa-miR-4438
- hsa-miR-147a
- hsa-miR-606
- hsa-miR-5688
- hsa-miR-20a-5p
- hsa-miR-409-3p
- hsa-miR-302b-3p
- hsa-miR-940
- hsa-miR-519a-3p
- hsa-miR-4649-3p
- hsa-miR-495-3p
- hsa-miR-4316
- hsa-miR-488-3p
- hsa-miR-301b-3p
- hsa-miR-202-5p
- hsa-miR-4324
- hsa-miR-6808-5p
- hsa-miR-181c-5p
- hsa-miR-7151-3p
- hsa-miR-335-5p
